Organism: Homo sapiens
Source: Harmonizome dataset GeneRIF Biological Term Annotations
Set type: biological term
Association: gene-biological term associations from literature-supported statements describing functions of genes
Measurement: association by literature curation

Genes (111):
USP2, DISC1, TNF, HP, HSPA7, COL4A2, NOTCH3, RAF1, CD38, POLDIP2, CEBPA, NR1I3, WWTR1, RAD51, UBE2V1, CAPN2, EIF2AK2, TXNIP, BAX, TRADD, CAVIN3, GMEB1, SFN, ELAVL1, CDK1,
TIAL1, MAPK14, CSNK2A1, RBBP8, H2AX, SELL, STUB1, HMOX1, PLK1, NMI, AIFM1, CRHR1, ZRANB3, CDKN2A, YY1AP1, MAPK1, SSRP1, HSF1, CHEK1, ASF1A, LAMA3, MAP3K5, WSB1, PIK3CA, CTBP1,
SELE, EZR, VWF, NOS2, ERCC5, ATP2B2, APOH, EPAS1, PPP1R10, PTGS2, CEACAM5, MAP3K15, BCL2L1, TP53AIP1, HIPK2, MIR205, MAPK8, G3BP2, G3BP1, IL6, PIGA, CD44, ERLEC1, DUX4L1, PARK7,
RELA, AGER, SLC38A2, EIF2A, ERLIN2, HSPA4, XBP1, ETV6, GP1BA, EIF3G, GADD45A, RB1, CRH, EIF2S1, MAPK9, ALDH4A1, NKX2-5, FLT1, HSPB1, ACSS2, TRPM7, HIC1, LCN2, TOMM70, EGLN2,
CERS1, GLP1R, ATXN3, HSPA1A, E2F1, SIRT1, HSPB2, TP53, PML, ANXA2, MSRB3

Gene set: stresses
